# GRIN2B

Organism: Homo sapiens
Source: Harmonizome dataset Pathway Commons Protein-Protein Interactions
Set type: interacting protein
Association: protein-protein associations from low-throughput or high-throughput protein-protein interaction data
Measurement: association by data aggregation

glutamate receptor, ionotropic, N-methyl D-aspartate 2B. N-methyl-D-aspartate (NMDA) receptors are a class of ionotropic glutamate receptors. NMDA receptor channel has been shown to be involved in long-term potentiation, an activity-dependent increase in the efficiency of synaptic transmission thought to underlie certain kinds of memory and learning. NMDA receptor channels are heteromers composed of three different subunits: NR1 (GRIN1), NR2 (GRIN2A, GRIN2B, GRIN2C, or GRIN2D) and NR3 (GRIN3A or GRIN3B). The NR2 subunit acts as the agonist binding site for glutamate. This receptor is the predominant excitatory neurotransmitter receptor in the mammalian brain. [provided by RefSeq, Jul 2008] (NCBI Entrez Gene Database, 2904)

Genes (249):
AP4M1, EPHB6, TRPM2, SLC1A1, SLC6A9, CACNA1B, SLC5A1, CACNA1D, TRPC7, ERBB4, HRAS, SLC5A9, SLC24A1, SLC6A3, CAPN12, SLC12A3, SLC10A1, SLC24A3, EPHB4, TPCN2, SLC8A3, SLC22A16, SLC13A2, SLC6A1, PTPRJ,
EFNB1, ORAI1, PTPRC, ERBIN, PRKCZ, SLC34A2, TRPC4, APC, CACNB4, LRRC7, SLC10A6, GRIN3A, SLC7A7, TRPA1, GRIA3, P2RX1, CACNA2D2, TIAM1, CNGB1, TRPM3, TRPM1, CAPN11, TRPC3, PTPRG, SLC6A19,
SLC6A8, SLC8A1, SLC5A2, SLC38A2, SLC24A2, SLC9A2, HTR3A, ACTN2, CAPN2, SLC1A6, MCOLN3, CAPNS2, LIN7A, PRKCH, CAPN1, PRKCG, SLC6A7, YES1, SLC5A8, SLC28A3, SLC6A13, PRKCI, CATSPER3, PPP2CB, GRIA4,
SLC24A5, LIN7B, CAPN10, SRI, CACNA2D3, CAPN3, PRKCQ, CACNG4, CACNB1, SLC9A1, TRPC1, ATP2B1, TRPV1, SLC1A7, SLC28A1, CLIC2, TRPV6, SLC10A2, CATSPERB, SLC6A2, SLC5A3, SLC60A2, DLG3, DLG4, PTPN11,
CAPN9, NCOA2, SPTAN1, GRIA2, SLC6A12, PRKCD, TRPM6, SLC9A3, PRKN, UBC, SLC9C2, EFNB3, SLC34A1, RHOQ, TANC1, PPP1CA, DLG2, PLCG1, RYR1, SLC7A6, SLC24A4, CACNB3, SLC6A15, RYR2, MCOLN1,
SLC1A2, DLG1, ATP2B4, GRIA1, SLC4A10, AP1M1, SLC5A7, MIB2, FKBP1B, SLC9A5, KDM5B, EPHB3, SLC9A4, EPHB1, SRC, SLC3A2, ATP2B3, ITPR1, CACNA1C, TRDN, IL16, TRPC5, PIK3CA, TRPV5, MAP3K10,
ITPR2, CATSPER4, EPHB2, SLC8A2, HTR3C, HTR3B, SLC5A6, TRPC6, HTR3D, SLC13A1, SLC9B1, PRKCE, CAPNS1, TRPV2, MAGI3, SLC6A11, EXOC3, SLC34A3, EXOC7, SLC6A6, CACNG2, PDZD11, SLC12A2, RACK1, SLC22A15,
CATSPER2, CAPN7, PTPRB, SLC20A2, TRPV4, FYN, RYR3, ITPR3, SLC5A4, SLC20A1, RXRA, PTPN12, NCOA1, TPCN1, TRPM7, STIM1, CAMK2G, CAMK2B, PRKCB, LYN, RAC1, SLC1A3, SLC12A1, SLC4A8, SLC5A5,
SLC23A1, MCOLN2, PKN1, RHOJ, EXOC4, CAPN6, GRIN1, NR1H4, CAPN5, SLC13A3, TRPM8, SLC17A1, PKN3, SLC13A5, SLC6A20, TRPV3, SLC13A4, SYNGAP1, RAC2, PATJ, AP2M1, CNGA1, CATSPERG, TRPC4AP, SLC38A1,
CAMK2D, ARHGAP32, SLC22A4, SLC5A11, SLC28A2, NRG1, CACNB2, SLC38A3, CAMK2A, PRKCA, PKN2, SLC38A5, CACNA1A, CATSPERD, CACNA1E, SLC6A14, CAMK2N1, EFNB2, RHOG, CATSPER1, SLC22A5, ATP2B2, SLC6A5, SLC23A2

Link: http://www.ncbi.nlm.nih.gov/gene/2904
